Organism: Homo sapiens
Source: Enrichr library CCLE Proteomics 2020
Set type: proteins with high abundance in a cell line or tissue by mass spectrometry
Resource: https://portals.broadinstitute.org/ccle

Genes (380):
GBP6, RASSF6, ZNF316, C1R, TNS4, TSKU, TIMP3, QTMAN, FRK, SPRR2D, VTCN1, HPX, KRT3, TNFRSF12A, C16orf96, DGCR2, RSAD2, RNF114, ADCY10, TMEM67, SAMTOR, FAT2, CX3CL1, TMEM184B, ABHD2,
MRPL35, TMEM167B, ZNF341, ACVR1B, CD14, ZDHHC18, KCNJ15, BST2, SPPL2B, CARD17P, SLC38A12, ZNF812P, CACHD1, ZMYND11, CLMB, ELOVL7, ADGRG1, ABCC10, SAA1, SFT2D2, OASL, MREG, CORO2A, SERPINB13, DHRS9,
APLP2, GPSM2, TRIM68, LAMA3, TOM1, PDCL, COG6, ATG14, MCOLN3, ACP3, SERINC3, ATRN, TFR2, AMER1, DHRS3, ATP6V0D1, ZNF337, CXCL1, APBA3, TLCD3A, SACK1A, RNF19A, CD82, PAQR7, FAM241A,
TSPAN3, OLR1, PRICKLE2, PTPRU, CD40, SULT1B1, BACE2, FERMT1, DDR1, MTCH1, C1RL, METTL21A, TOR1B, PARP9, SLC2A6, HLA-E, TMCC3, IL1A, STX6, RAB2B, SLC9A1, PIEZO2, CSNK1A1, RTL6, C3,
CSNK1E, MPZL1, WTIP, TMEM87A, SREBF2, SLC35A5, IGFLR1, PLEKHB2, UBBP4, SLC2A5, PANK2, APP, NRIP1, LRRC8A, ADIPOR1, IL13RA1, RNF223, LGR4, ATRAID, IL33, FBXL18, IFNGR1, S100A2, MT-ND4, ITGAM,
PRNP, RNF11, WWP2, KITLG, SBNO2, ABCA12, RGL1, TMEM248, HSPB8, B4GALT2, STOM, TMC6, GRM5, PPP1R26, SEMA4B, CA9, SPRR1B, PLPP2, MFAP3, LRRC53, MARCHF6, LRP11, FLRT3, SNX13, ZNF48,
PCDH7, TNFRSF1A, SLC35F5, ACKR3, PI3, ASB7, MYO1B, VMA22, JAK2, KCNK6, KCTD12, GBP5, P3H2, ARHGEF39, SFN, JAG1, SOX15, FSIP2, DTX2, OSBPL3, TCAIM, BNIP3, RAB37, NDFIP2, TAX1BP1,
AFP, DOLPP1, CCNK, RNF167, ABAT, SDC1, MPZL2, HIVEP2, FURIN, TMEM132A, C3orf52, MFSD1, ELF3, STARD3NL, ZNF616, AMFR, TMCO1, DHX35, MARVELD3, HACD2, GINM1, HLA-F, PLXNB2, NLRP10, CLDND1,
HS6ST1, ADAM12, SUSD6, RNF157, KREMEN2, AREG, RRN3, CCDC144A, TMEM51, FOXA1, SPSB2, ATP2C1, CERS4, CDH3, LTBR, VSIR, ADCY3, LYN, LAMA5, ADAM15, PIGA, TMEM40, SPINT2, TSPAN1, CNTNAP3,
TINAGL1, CLSTN1, ADCY7, GRHL1, AURKA, DNAJB2, CLEC2B, CACUL1, CYB5R1, RNF149, ITCH, RAB5IF, RPL36A, HEMGN, FAM110A, CLDN12, RAB43, PI4K2A, PIGU, RTN1, ARFRP1, DCBLD1, IFIT2, PRSS22, RAB21,
OAS1, HERC3, KCNB1, PIGQ, PCDHGB1, B4GALT5, DLL1, LPAR1, SLC18B1, COL17A1, FAM162A, XDH, RNF24, FRMPD3, PHLDA2, CCL5, REX1BD, SAA2, ABCC5, WWP1, ATP12A, TMEM245, FAM174A, MR1, TEF,
TNFSF9, USP12, CALCOCO2, ENTPD3, MGAT1, FGFBP1, FRRS1, SLC12A6, TMEM237, MARK4, GJB3, ATP2A2, PLEK2, SLAMF7, SRPX2, PRPF38A, UST, SYCE1, SDC4, TNFRSF21, PEDS1, ANXA8, CACNB3, SPRR1A, REEP3,
KLK8, RPL37, STK35, CEBPD, IFI35, HERC5, PERP, DENND1B, DDX60, CDS1, ALS2CL, STX11, TMEM41A, IKBKE, GPBP1, TPBG, DUSP14, ZNF513, GALNT13, AQP3, RBBP8, LEPROT, ATP10A, NDST2, TRIML2,
HSPB1, CYP3A7, IPMK, PSCA, ELOVL4, EML1, LDLR, AMER2, HRAS, ZFYVE21, TMTC3, ZFAT, CYP1A1, CSNK1G2, TRMO, SEMA3F, APH1A, IFITM3, DEDD, ZNF324, ITM2B, PYGM, PTPRZ1, MICA, STON2,
OVOL2, FSTL3, LAPTM4B, CELSR2, PKP1, IL4R, CLCA2, LNX2, SLC25A1, RAB22A, RAB38, DSG3, TMEM186, DYNLL1, FUT1, RPS4Y1, TMBIM1, LRCH1, RRAD, LYRM4, LAMA2, LDLRAD3, LPCAT3, SACK1F, CLN3,
CNTN1, JAG2, HGFAC, LRP10, S100A14

Gene list: CAL33 UPPER AERODIGESTIVE TRACT TenPx31
